GO term: positive regulation of maintenance of mitotic sister chromatid cohesion, centromeric
Species: Gallus gallus
Database: Gene Ontology annotations
Description: Any process that activates or increases the frequency, rate or extent of maintenance of mitotic sister chromatid cohesion in the centromeric region.
Identifier: GO:2000720
Synonyms: positive regulation of maintenance of centromeric mitotic sister chromatin cohesion; positive regulation of maintenance of mitotic sister chromatin cohesion at centromere; positive regulation of maintenance of sister chromatin cohesion at centromere at mitosis
Parent terms: is a positive regulation of maintenance of mitotic sister chromatid cohesion; is a regulation of maintenance of mitotic sister chromatid cohesion, centromeric
Regulates: positively regulates maintenance of mitotic sister chromatid cohesion, centromeric
Aspect: biological process
Evidence codes: IEA electronic annotation

Genes annotated directly (1):
- BUB1 (BUB1 mitotic checkpoint serine/threonine kinase): involved in, IEA
